GO term: amino acid sensor activity
Species: Mus musculus
Database: Gene Ontology annotations
Description: Binding to and responding, e.g. by conformational change, to changes in the cellular level of an amino acid.
Identifier: GO:0140785
Synonyms: amino acid sensing activity
Parent terms: is a molecular sensor activity
Child terms with annotated genes: valine sensor activity (1)
Aspect: molecular function
Evidence codes: IEA electronic annotation; ISO sequence orthology

Genes annotated directly (2):
- Sar1a (secretion associated Ras related GTPase 1A): enables, ISO
- Sar1b (secretion associated Ras related GTPase 1B): enables, IEA; ISO

Further genes annotated to more specific terms (1):
Hdac6
